Gene list: pigr
Organism: Homo sapiens
Source: Harmonizome dataset GeneRIF Biological Term Annotations
Set type: biological term
Association: gene-biological term associations from literature-supported statements describing functions of genes
Measurement: association by literature curation
polymeric immunoglobulin receptor. This gene is a member of the immunoglobulin superfamily. The encoded poly-Ig receptor binds polymeric immunoglobulin molecules at the basolateral surface of epithelial cells; the complex is then transported across the cell to be secreted at the apical surface. A significant association was found between immunoglobulin A nephropathy and several SNPs in this gene.[provided by RefSeq, Sep 2009] (NCBI Entrez Gene Database, 5284)

Genes (9):
- USF2 (upstream transcription factor 2, c-fos interacting)
- FCAR (Fc alpha receptor)
- TLR4 (toll like receptor 4)
- IGH (immunoglobulin heavy locus)
- TFAP2A (transcription factor AP-2 alpha)
- TGFB1 (transforming growth factor beta 1)
- TLR3 (toll like receptor 3)
- USF1 (upstream transcription factor 1)
- PIGR (polymeric immunoglobulin receptor)
